Organism: Gallus gallus
Source: Gene Ontology annotations
Aspect: biological process
Evidence codes: IBA biological aspect of ancestor; IEA electronic annotation

Genes annotated directly (1):
- LZTR1 (leucine zipper like transcription regulator 1): involved in, IBA; IEA

Genes annotated directly: involved in, IEA (11):
- DAB2IP (DAB2 interacting protein)
- EPHB2 (EPH receptor B2)
- FBP1 (fructose-bisphosphatase 1)
- MAPKAP1 (mitogen-activated protein kinase associated protein 1)
- MFN2 (mitofusin 2)
- RASA2 (RAS p21 protein activator 2)
- RASA3 (RAS p21 protein activator 3)
- RASA4B (RAS p21 protein activator 4B)
- RASAL1 (RAS protein activator like 1)
- RASAL3 (RAS protein activator like 3)
- TGFB2 (transforming growth factor beta 2)

Genes annotated directly: involved in, IBA (5):
- SPRY2 (sprouty RTK signaling antagonist 2)
- SPRY1 (sprouty RTK signaling antagonist 1)
- SPRY4 (sprouty RTK signaling antagonist 4)
- STAMBP (STAM binding protein)
- SPRY3 (sprouty RTK signaling antagonist 3)

GO term: negative regulation of Ras protein signal transduction
Any process that stops, prevents, or reduces the frequency, rate or extent of Ras protein signal transduction.
Identifier: GO:0046580
Synonyms: down regulation of Ras protein signal transduction; down-regulation of Ras protein signal transduction; downregulation of Ras protein signal transduction
Parent terms: is a regulation of Ras protein signal transduction; is a negative regulation of small GTPase mediated signal transduction
Regulates: negatively regulates Ras protein signal transduction
